Giant Platelet Count (procedure)
Homo sapiens, DisGeNET, all sources

UMLS: C2697501
Class: Laboratory Procedure

Score 0.1 to 0.3 (10):
- CD36 (CD36 molecule (CD36 blood group))
- GP1BA (glycoprotein Ib platelet subunit alpha)
- GP1BB (glycoprotein Ib platelet subunit beta)
- GP9 (glycoprotein IX platelet)
- ITGA2B (integrin subunit alpha 2b)
- ITGB3 (integrin subunit beta 3)
- MYH9 (myosin heavy chain 9)
- SLC35A1 (solute carrier family 35 member A1)
- ABCG5 (ATP binding cassette subfamily G member 5)
- ABCG8 (ATP binding cassette subfamily G member 8)
